# R-SMAD binding

Organism: Gallus gallus
Source: Gene Ontology annotations
Aspect: molecular function
Evidence codes: IBA biological aspect of ancestor; IEA electronic annotation

Binding to a receptor-regulated SMAD signaling protein.

Genes annotated directly (2):
- PMEPA1 (prostate transmembrane protein, androgen induced 1): enables, IEA; IBA
- LDLRAD4 (low density lipoprotein receptor class A domain containing 4): enables, IEA; IBA

Genes annotated directly: enables, IEA (12):
JUN, SMAD6, RANBP3, FOS, AXIN1, DDX5, TRIM33, ANKRD1, RGCC, DROSHA, PAX6, STUB1

Identifier: GO:0070412
Synonyms: pathway restricted SMAD binding; pathway-restricted SMAD binding; receptor regulated SMAD binding; receptor-regulated SMAD binding
Parent terms: is a SMAD binding
